presumptive rhombomere 4
Danio rerio, FishEnrichr library Phenotype GeneRIF Predicted zscore

Set type: genes predicted for the term from their co-expression with genes already linked to it

Genes (97):
- ackr3b (atypical chemokine receptor 3b)
- ajuba (ajuba LIM protein)
- alcamb (activated leukocyte cell adhesion molecule b)
- angptl2b (angiopoietin like 2b)
- ascl1a (achaete-scute family bHLH transcription factor 1a)
- atoh8 (atonal bHLH transcription factor 8)
- boc (BOC cell adhesion associated, oncogene regulated)
- cdh2 (cadherin 2, type 1, N-cadherin (neuronal))
- cdkn1ca (cyclin dependent kinase inhibitor 1Ca)
- cdon (cell adhesion associated, oncogene regulated)
- cemip2 (cell migration inducing hyaluronidase 2)
- cldn5a (claudin 5a)
- cnn2 (calponin 2)
- col18a1a (collagen type XVIII alpha 1 chain a)
- col4a6 (collagen, type IV, alpha 6)
- cxcl12b (C-X-C motif chemokine ligand 12b)
- dag1 (dystroglycan 1)
- dbx1b (developing brain homeobox 1b)
- dla (deltaA)
- dld (deltaD)
- dlx1a (distal-less homeobox 1a)
- dlx2a (distal-less homeobox 2a)
- dlx3b (distal-less homeobox 3b)
- dlx5a (distal-less homeobox 5a)
- e2f7 (E2F transcription factor 7)
- ednraa (endothelin receptor type Aa)
- efnb2b (ephrin B2b)
- epha4a (eph receptor A4a)
- ephb4b (eph receptor B4b)
- ewsr1a (EWS RNA binding protein 1a)
- fezf2 (FEZ family zinc finger 2)
- fgf8a (fibroblast growth factor 8a)
- fgfr2 (fibroblast growth factor receptor 2)
- foxc1a (forkhead box C1a)
- foxc1b (forkhead box C1b)
- frem1b (Fras1 related extracellular matrix 1b)
- fzd2 (frizzled class receptor 2)
- fzd7a (frizzled class receptor 7a)
- gas6 (growth arrest specific 6)
- gbx2 (gastrulation brain homeobox 2)
- gli1 (GLI family zinc finger 1)
- gli2a (GLI family zinc finger 2a)
- gli2b (GLI family zinc finger 2b)
- gpc4 (glypican 4)
- greb1 (growth regulating estrogen receptor binding 1)
- hapln1a (hyaluronan and proteoglycan link protein 1a)
- her8a (hairy-related 8a)
- hes1 (hes family bHLH transcription factor 1)
- hes3 (hes family bHLH transcription factor 3)
- hey1 (hes related family bHLH transcription factor with YRPW motif 1)
- hoxb1a (homeobox B1a)
- hoxd4a (homeobox D4a)
- igf2bp1 (insulin like growth factor 2 mRNA binding protein 1)
- ism1 (isthmin 1)
- jam3b (junctional adhesion molecule 3b)
- jun (Jun proto-oncogene, AP-1 transcription factor subunit)
- lamb1a (laminin subunit beta 1a)
- lfng (LFNG O-fucosylpeptide 3-beta-N-acetylglucosaminyltransferase)
- mdka (midkine a)
- meis1b (Meis homeobox 1 b)
- meis3 (myeloid ecotropic viral integration site 3)
- meox1 (mesenchyme homeobox 1)
- myf5 (myogenic factor 5)
- net1 (neuroepithelial cell transforming 1)
- neurog1 (neurogenin 1)
- nkx2.7 (NK2 transcription factor related 7)
- nog1 (noggin 1)
- nog2 (noggin 2)
- notch3 (notch receptor 3)
- nr2e1 (nuclear receptor subfamily 2, group E, member 1)
- nr2f1a (nuclear receptor subfamily 2, group F, member 1a)
- nrarpa (NOTCH regulated ankyrin repeat protein a)
- olig4 (oligodendrocyte transcription factor 4)
- pcdh18b (protocadherin 18b)
- pitx3 (paired-like homeodomain 3)
- plod1a (procollagen-lysine, 2-oxoglutarate 5-dioxygenase 1a)
- ptch2 (patched 2)
- rax (retina and anterior neural fold homeobox)
- s1pr1 (sphingosine-1-phosphate receptor 1)
- sec31a (SEC31 homolog A, COPII coat complex component)
- serpinh1b (serpin peptidase inhibitor, clade H (heat shock protein 47), member 1b)
- sfrp5 (secreted frizzled-related protein 5)
- smad1 (SMAD family member 1)
- smo (smoothened, frizzled class receptor)
- sox2 (SRY-box transcription factor 2)
- sox21a (SRY-box transcription factor 21a)
- sox9a (SRY-box transcription factor 9a)
- sp9 (sp9 transcription factor)
- sulf1 (sulfatase 1)
- tbx2b (T-box transcription factor 2b)
- wls (Wnt ligand secretion mediator)
- wnt3 (wingless-type MMTV integration site family, member 3)
- wnt5b (wingless-type MMTV integration site family, member 5b)
- yap1 (Yes1 associated transcriptional regulator)
- ybx1 (Y box binding protein 1)
- zbtb16a (zinc finger and BTB domain containing 16a)
- zeb1b (zinc finger E-box binding homeobox 1b)
